# mRNA 5'-diphosphatase activity

Organism: Arabidopsis thaliana
Source: Gene Ontology annotations
Aspect: molecular function
Evidence codes: IBA biological aspect of ancestor

Catalysis of the removal of a 5' terminal diphosphate from the 5'-triphosphate end of an mRNA, leaving a 5'-monophosphate end.

Genes annotated directly (1):
- AT4G17620 (glycine-rich protein): enables, IBA

Identifier: GO:0034353
Parent terms: is a polynucleotide 5'-phosphatase activity; is a pyrophosphatase activity; is a catalytic activity, acting on RNA
